# regulation of Toll signaling pathway

Organism: Macaca mulatta
Source: Gene Ontology annotations
Aspect: biological process
Evidence codes: IEA electronic annotation

Any process that modulates the frequency, rate or extent of the Tl signaling pathway.

Genes annotated directly (3):
- PELI1 (pellino E3 ubiquitin protein ligase 1): involved in, IEA
- PELI3 (pellino E3 ubiquitin protein ligase family member 3): involved in, IEA
- PELI2 (pellino E3 ubiquitin protein ligase family member 2): involved in, IEA

Further genes annotated to more specific terms (1):
- NLRP12 (NLR family pyrin domain containing 12)

Identifier: GO:0008592
Synonyms: regulation of Tl signaling pathway; regulation of Tl signalling pathway; regulation of Toll signalling pathway
Parent terms: is a regulation of signal transduction
Regulates: regulates Toll signaling pathway
Child terms with annotated genes: negative regulation of Toll signaling pathway (1)
